Organism: Homo sapiens
Source: Human Phenotype Ontology gene annotations

Genes with this phenotype in their diseases (3):
- RHOA (ras homolog family member A): ectodermal dysplasia with facial dysmorphism and acral, ocular, and brain anomalies (OMIM:618727, 1/7)
- SMARCA2 (SWI/SNF related BAF chromatin remodeling complex subunit ATPase 2): intellectual disability-sparse hair-brachydactyly syndrome (OMIM:601358)
- TBL1XR1 (TBL1X/Y related 1): Pierpont syndrome (OMIM:602342)

Phenotype: Unilateral narrow palpebral fissure
A fixed reduction in the vertical distance between the upper and lower eyelids with short palpebral fissures on one side only.
Identifier: HP:0007946
Synonyms: Narrow palpebral fissure, unilateral
Parent terms: is a Blepharophimosis
